# otopalatodigital syndrome type 2

Organism: Danio rerio
Source: Alliance of Genome Resources disease annotations
Evidence codes: IEA electronic annotation

An otopalatodigital syndrome spectrum disorder characterized by disabling skeletal anomalies and variable malformations in the hindbrain, heart, intestines, and kidneys that frequently lead to perinatal death in males and less severe phenotypes in females that has material basis in hemizygous or heterozygous mutation in exons 3, 4, or 5 in males or exons 28 or 29 in females of the FLNA gene on chromosome Xq28.

Associated genes (1):
- flna (filamin A, alpha (actin binding protein 280)): implicated via orthology, IEA based on FLNA (Hsa)

Identifier: DOID:0111784
Synonyms: Andre syndrome; Faciopalatoosseous syndrome; FPO; OPD2; OPD II Syndrome; OPD Syndrome 2
Parent terms: is a X-linked dominant disease; is a otopalatodigital syndrome spectrum disorder
